Organism: Homo sapiens
Source: Enrichr library Rare Diseases AutoRIF Gene Lists
Set type: genes associated with a disease
Resource: https://amp.pharm.mssm.edu/geneshot/

Genes (168):
LIFR, VWF, GLI2, IGF2, PHEX, INSL3, GHRHR, MARS1, SOX3, IGFBP3, IGF1, STS, AGRP, PITX1, NODAL, OTX2, JAK2, CRH, NRGN, IGHD, ANG, LHX4, IGFALS, PCNA, PTH,
LIF, SERPINE1, VIP, GNRHR, RIOX2, HHIP, SP1, KISS1R, STH, AMH, MAF, NF1, EED, TGOLN2, SHBG, FOXA2, SKP2, FAS, RUNX1, CTRL, NFKB2, HES1, RARA, CTLA4, BMP2,
MAPDA, PAH, AQP2, SRC, TGIF1, AIDA, VIT, AQP1, AVP, IGSF1, SMPD1, OSM, PRL, PAX7, SRD5A2, SOX2, TRHR, AQP3, ELK1, HESX1, PUS1, BMP4, CGA, IHH, HBA1,
TAC3, TPO, HP, CD4, PROP1, HMGB2, TCF3, CRP, TRPS1, AGA, CNP, ISL1, BCR, GH1, TSHB, BAD, TRH, SIX3, STAT3, PITX2, SMS, CASP3, IGF1R, PRLR, UCP1,
PIP, PNPLA6, TACR3, SLC16A2, SIX6, GLP1R, HDC, TNF, IFT172, CYP2D6, SHOX, GAL, POU1F1, LMAN1, PREP, RACK1, FETUB, GNRH1, TG, SMPD3, HGH1, CYP21A2, SHH, PDCD1, NPR2,
FGFR1, TBX19, GPT, CAD, POMC, AGT, SATB1, SLC12A3, COL2A1, LIM2, GHRH, NFKB1, HPD, MBP, STAT5B, CYP17A1, FH, NPY, BRAF, RNPC3, MECP2, F8, GHR, SLC26A4, AKT1,
PSD, NR0B1, NCOA1, TYR, SECISBP2, CYP27B1, GHSR, INS, ARC, SF1, LHX3, CA2, NPS, CYP19A1, TLE5, PURA, SMPD2, GLI3

Set: Pituitary hormone deficiency combined 3
